Organism: Homo sapiens
Source: ChEA3 tissue library, muscle
Content: genes co-expressed with the factor in samples of this tissue

Co-expressed genes (300):
PTBP2 MYSM1 KRR1 CCNT2 DHX36 FGFR1OP2 ZNF433 MTX3 SENP6 CRBN KMT5B NUDT13 ZDHHC17 ZNF14 RBAK CEP95 AC092881.1 ZNF248 KRIT1 BRAF TENT2 SREK1 ATF2 HIPK1 SWT1
USP15 MAP3K2 DNAJC27 SLMAP LARP4 ZNF721 SEPSECS ZDHHC21 ZNF134 TMEM161B TAS2R30 ZNF207 SMAD4 VCPKMT CCDC83 RNF180 ZNF33A HYCC2 NAA25 RP11-358D17.1 USP45 ZNF586 ZNF649 ZNF638 YTHDC2
UFL1 MAPK8 PIAS1 ZNF644 RP11-157K17.5 MTCO1P11 PNPLA8 RINT1 PGGT1B FRS2 SNX13 JMY EPC2 ELF2 ZNF776 CLHC1 ZNF420 EDRF1 GPBP1 DOP1A USPL1 TRAPPC6B PYROXD1 ZNF181 TLK2
SETD2 SCAF11 ZNF615 ZNF540 ARHGAP5 RBM27 PCNX1 PALS1 HIPK3 ZNF655 AHCTF1 PPP4R3B RMP64 MARCHF7 PHC3 ZNF614 ZNF569 LRRTM3 ZNF780B CCNT1 RYKP1 ZNF566 PDIK1L ZNF790 TEFM
ZNF292 TRIM33 N4BP2L2 ZNF510 DNM1L CENPC DICER1 GPBP1L1 DENND1B ZNF441 ZNF879 ZBTB26 RRP15 SIRT1 ZNF189 DCUN1D1 FBXO30 CLOCK MTERF1 TAS2R18P ZNF33BP1 PURA MED13 VEZT RC3H1
HCFC2 RSBN1 DZIP3 MKLN1 LPP CBR4 PPWD1 PLEKHA3 MTMR7 AP5M1 CCDC66 KLHL28 FASTKD2 ZNF577 AFTPH HELZ ZMAT1 TMEM168 RELCH BLTP1 BRWD1 GPATCH2L TET2 ZSCAN31 PNISR
IBTK KANSL1L MRPL42 TRIM13 DBT TXNL1 CTD-2381F24.1 USP34 AC002543.2 ZBED5 ZNF587B MLH3 REV1 ZMYM2 MBNL2 ZNF639 YAF2 RBM39 FBXO38 INO80D PUS10 MBD5 PAPOLG CARF MTPAP
NR2C2 QRSL1P3 EPM2AIP1 ZFP30 ZNF507 ZNF800 TRMT13 ELK4 RSBN1L ZNF235 CAPN7 RP11-437B10.1 BRD10 PPP1R12A ZCCHC8 ZBED8L PRSS48 LCOR RNF19A BMPR1A FAM135A TRAPPC13 KLHDC1 ANKAR AMELX
ANKRD12 SYCP3 ZNF148 USP47 MIGA1 WAPL TEX56P KDM5A FNTA MORC3 FOXP2 ERCC6L2 MON2 LTN1 SP4 RNF13 FBXO25 BAZ2B ARID2 ARID4A GPR18 RPAP3 PCMTD1 ZNF112 TAS2R64P
GIN1 SAMD8 LRRTM2 VPS13A RBM41 PHIP FANCM RICTOR PIK3C3 TOGARAM1 MRPL19 NUDT12 NFAT5 RP11-213G2.3 RNPC3 MYNN CRYBG3 RP11-415D17.1 SPATA7 MIER3 MSL2 ZNF398 CEP83 DMXL1 PTPN4
RLF NBEA FBXL4 CSPP1 DPP8 MBNL1 TACR2 ZNF253 RP11-526D8.11 ZCCHC4 EPC1 NHLRC2 ZNF254 TAS2R15P C14orf39 PCF11 BCLAF1 ARIH1 LYSMD3 CHD9 ARMC8 LARP1B ZNF354B IGIP ZNF652
TYW5 NIPBL UBN2 JMJD1C PRP4K ZNF491 KCTD9P4 ZNF529 RALGAPA1 MARCHF6 C9orf72 SBNO1 ABCA11P CREBRF XPA PHF3 IKZF5 ARPP19 ZNF197 THAP5 MFSD8 NR2C1 ATAD2B MDM4 ZNF484

Transcription factor: ZNF10 (zinc finger protein 10)
